GO term: XMP salvage
Species: Pseudomonas aeruginosa PAO1
Database: Gene Ontology annotations
Description: Any process which produces xanthosine monophosphate from derivatives of it, without de novo synthesis.
Identifier: GO:0032265
Parent terms: is a XMP biosynthetic process; is a purine ribonucleotide salvage
Aspect: biological process
Evidence codes: IEA electronic annotation

Genes annotated directly (1):
- PA5298 (xanthine phosphoribosyltransferase): involved in, IEA
